Gene set: organic anion transport
Species: Homo sapiens
Database: Harmonizome dataset GO Biological Process Annotations 2023
Description: The directed movement of organic anions into, out of or within a cell, or between cells, by means of some agent such as a transporter or pore. Organic anions are atoms or small molecules with a negative charge which contain carbon in covalent linkage. (Gene Ontology, GO_0015711)
Link: http://amigo.geneontology.org/amigo/term/GO_0015711
Set type: biological process
Association: gene-biological process associations from curated gene annotations
Measurement: association by literature curation

Genes (90):
- SLC25A23 (solute carrier family 25 member 23)
- SLC35B2 (solute carrier family 35 member B2)
- SLC22A3 (solute carrier family 22 member 3)
- SLC22A25 (solute carrier family 22 member 25)
- SLC4A4 (solute carrier family 4 member 4)
- SLC22A24 (solute carrier family 22 member 24)
- CYB5R5 (cytochrome b5 reductase 5 (putative))
- ABCC6 (ATP binding cassette subfamily C member 6)
- SLC22A13 (solute carrier family 22 member 13)
- SLC39A8 (solute carrier family 39 member 8)
- SLCO5A1 (solute carrier organic anion transporter family member 5A1)
- SLC17A1 (solute carrier family 17 member 1)
- SLC25A24 (solute carrier family 25 member 24)
- SLC22A10 (solute carrier family 22 member 10 (gene/pseudogene))
- SLC4A3 (solute carrier family 4 member 3)
- CYB5R4 (cytochrome b5 reductase 4)
- SLC52A3 (solute carrier family 52 member 3)
- SLC25A42 (solute carrier family 25 member 42)
- SLCO2B1 (solute carrier organic anion transporter family member 2B1)
- RHAG (Rh associated glycoprotein)
- SLC2A6 (solute carrier family 2 member 6)
- SLC2A2 (solute carrier family 2 member 2)
- SLC44A4 (solute carrier family 44 member 4)
- LRRC8E (leucine rich repeat containing 8 VRAC subunit E)
- SLC4A10 (solute carrier family 4 member 10)
- SLCO1B7 (solute carrier organic anion transporter family member 1B7 (putative))
- SLC25A25 (solute carrier family 25 member 25)
- CYB5R2 (cytochrome b5 reductase 2)
- SLC2A8 (solute carrier family 2 member 8)
- SLCO1B1 (solute carrier organic anion transporter family member 1B1)
- SLC17A3 (solute carrier family 17 member 3)
- CPTP (ceramide-1-phosphate transfer protein)
- SLC22A6 (solute carrier family 22 member 6)
- LRRC8D (leucine rich repeat containing 8 VRAC subunit D)
- SLC25A41 (solute carrier family 25 member 41)
- SLC25A19 (solute carrier family 25 member 19)
- SLC75A1 (solute carrier family 75 member 1)
- SLC26A7 (solute carrier family 26 member 7)
- SLC2A4 (solute carrier family 2 member 4)
- SLC26A5 (solute carrier family 26 member 5)
- MGST1 (microsomal glutathione S-transferase 1)
- ABCC4 (ATP binding cassette subfamily C member 4 (PEL blood group))
- SLC2A1 (solute carrier family 2 member 1)
- SLC2A14 (solute carrier family 2 member 14)
- ABCG2 (ATP binding cassette subfamily G member 2 (JR blood group))
- SLC17A9 (solute carrier family 17 member 9)
- ABCC11 (ATP binding cassette subfamily C member 11)
- SLCO1C1 (solute carrier organic anion transporter family member 1C1)
- LRRC8C (leucine rich repeat containing 8 VRAC subunit C)
- SLC52A1 (solute carrier family 52 member 1)
- SLC35H1 (solute carrier family 35 member H1)
- ABCC5 (ATP binding cassette subfamily C member 5)
- SLCO1A2 (solute carrier organic anion transporter family member 1A2)
- SLCO4C1 (solute carrier organic anion transporter family member 4C1)
- NHERF1 (NHERF family PDZ scaffold protein 1)
- SLC25A4 (solute carrier family 25 member 4)
- SLC23A2 (solute carrier family 23 member 2)
- CALHM1 (calcium homeostasis modulator 1)
- LRRC8A (leucine rich repeat containing 8 VRAC subunit A)
- SLC22A9 (solute carrier family 22 member 9)
- SLC4A9 (solute carrier family 4 member 9)
- SLC2A10 (solute carrier family 2 member 10)
- SLC52A2 (solute carrier family 52 member 2)
- SLC35B3 (solute carrier family 35 member B3)
- SLC19A1 (solute carrier family 19 member 1)
- SLC4A11 (solute carrier family 4 member 11)
- CA4 (carbonic anhydrase 4)
- SLC22A7 (solute carrier family 22 member 7)
- SLCO6A1 (solute carrier organic anion transporter family member 6A1)
- SLCO4A1 (solute carrier organic anion transporter family member 4A1)
- SLC22A12 (solute carrier family 22 member 12)
- SLC25A17 (solute carrier family 25 member 17)
- CALHM3 (calcium homeostasis modulator 3)
- SLCO3A1 (solute carrier organic anion transporter family member 3A1)
- CYB5R1 (cytochrome b5 reductase 1)
- SLC22A11 (solute carrier family 22 member 11)
- SLCO2A1 (solute carrier organic anion transporter family member 2A1)
- SLC4A8 (solute carrier family 4 member 8)
- SLC26A6 (solute carrier family 26 member 6)
- SLC4A1 (solute carrier family 4 member 1 (Diego blood group))
- SLC35B4 (solute carrier family 35 member B4)
- CFTR (CF transmembrane conductance regulator)
- SLCO1B3 (solute carrier organic anion transporter family member 1B3)
- SLC35A3 (solute carrier family 35 member A3)
- SLC2A3 (solute carrier family 2 member 3)
- SLC35A2 (solute carrier family 35 member A2)
- SLC4A2 (solute carrier family 4 member 2)
- SLC35A1 (solute carrier family 35 member A1)
- SLC35B1 (solute carrier family 35 member B1)
- SLC4A7 (solute carrier family 4 member 7)
